Organism: Homo sapiens
Source: ChEA3 tissue library, lung
Content: genes co-expressed with the factor in samples of this tissue

Co-expressed genes (300):
MAL, GJB3, KLK6, JPH2, VGLL1, KLK5, TMEM184B, SFN, MICALL1, TRIM29, PANX2, RP11-736N17.9, KLK8, GREP1, MBOAT7, HMGA1P5, LYPD3, SRMS, ANXA8, SP6, ANXA8L1, SBK3, RP5-878I13.2, PKP2, KRT13,
UGT1A3, FSCN1, IGLJCOR18, FSTL5, FBXO2, CAPN1, PLEKHG6, GPR78, NLRP2, SULF2, ALDH1A3, ZNF488, GJB5, AC005722.4, JDP2, NHSL3, GPC1, OSR2, RP11-885L14.1, NAT2, ANKRD2, RHOD, TPRN, DLST, TMEM278,
THAP12P8, C22orf23, PROSER2, KLK7, PABPC4, ZNF861P, TACSTD2, AP1S1, ABCD1, RP11-989E6.13, RP1-4G17.5, L1CAM, SACK1H, NLGN2, GJB4, CTXN1, AIF1L, AHSA1, WNT7B, TMEM139, RAP2CP1, TTLL12, CACNG4, ZNF865, PPP1R13L,
EPHB6, EVPLL, OR10A3, KRT19, PPP6R1, FTH1P19, RNF151, DUXAP2, SSH3, TRIM17, MAGEA6, QPRT, C1QTNF6, TNNT1, FBXL19, CLDN7, DAG1, OBSL1, CLDN9, KLK9, FAHD2P1, TNK1, UGT1A4, TSEN34, USP5,
FGF11, FBRS, FNDC11, GPR158, ZNF787, UPK2, PTGES, SLC39A2, MAB21L4, ZNF628, SLC25A10, U2AF2, GIPC1, KRT7, IRAK1, KCNK1, AKT1S1, INHBB, PTX4, TRPV6, DOK7, ST14, CLTB, EPHX3, CDKN2A,
CHPF, NTF4, ZFPM1, RPUSD1, CAMK2G, BCL9L, ALPP, LRRC42, CUL3, KEAP1, CHERP, PTGFRN, ECEL1P1, SLC28A1, NEU2, RBBP8NL, RXRA, HOMER3, CCDC120, VANGL1, GRHL2, ARHGAP23, KREMEN2, CTC-518B2.8, PLD2,
LY6D, PKP3, TNFRSF21, CALB2, MAGEA2B, SLC2A4RG, JUP, TRAF7, PPL, MAGEA3, TMEM238, NACC1, PALM3, MEX3D, SLC6A9, CAMSAP3, CSAG3, FAM25C, SCAF1, RNF224, TINAGL1, RP4-740C4.5, TP53, RP11-40F6.1, PLCB3,
CLDN4, EPS8L1, AMN, MAG, NRARP, CPTP, P2RY2, RAVER1, DOCK3, MUC20, PLPPR2, ADGRF4, CMBL, ZBED2, TMC4, CYTH3, SBK2, B3GNT3, NCCRP1, PSMD2, ELF4, CITED4, CDC42BPB, WNT9A, SOX12,
RAB15, SEC14L2, UBE2H, C6orf132, IGFBP3, ATP6V1B1, TSPAN17, NR2F6, EMD, ZNF768, TMIE, RP11-281B1.2, TEAD3, FAM110C, ADRM1, PRR15, PKN1, SH3BP4, SH3GLB2, PIEZO1, PRKCSH, TENT4A, CTD-2135J3.4, DAP, RIPK4,
EXOC3, WNK2, FTLP12, HNRNPA1P33, TGFA, REPIN1, FOXO6, UPF1, WNT6, HNRNPUL2-BSCL2, CBLC, TOR4A, CTB-60B18.23, AC009133.22, ARTN, APOBEC3B, ITGB4, LHX1, DDA1, GMEB2, C8orf82, TLE1, EEIG1, KMT5C, SLC2A1,
GNB2, TFG, AMOTL1, DNAJB3P, ELMO3, CADM4, KRT3, CLUH, PACSIN1, TSC22D4, SLC47A2, ATXN2L, TKT, AP1M2, UGT1A6, RP4-663N10.2, BOK, TBC1D10B, ABHD8, SACK1G, MARK2, KRT8, KRT17P6, MLF2, DPY19L2P5,
ANKS6, MAZ, ABTB2, EPN1, ZNF777, SERPINB5, FOXQ1, CH507-9B2.2, PIK3R2, AC103563.7, EIF4G1, TMEM54, MYH16, TMEM250, LASP1, G6PD, CSAG4, MYH15, SLC34A3, FAM131C, BRD4, AL034550.1, MAP7D1, PPP4C, LAS1L

Transcription factor: SOX15 (SRY-box transcription factor 15)
